# TG(20:3n6/20:3(5Z,8Z,11Z)/20:3n6)

Organism: Homo sapiens
Source: Harmonizome dataset HMDB Metabolites of Enzymes
Set type: metabolite
Association: protein-metabolite associations by manual literature curation
Measurement: association by literature curation

Genes (34):
DGAT1, CPT1A, CETP, MOGAT1, MGLL, PNPLA3, PLB1, LIPC, CD36, CPT2, CPT1B, MOGAT2, LIPG, PNPLA4, APOC3, MOGAT3, PNLIPRP1, SLC27A1, APOA1, DGAT2, PNLIP, APOB, LIPA, CEL, MTTP,
CES1, APOA5, LIPE, LIPF, PNLIPRP2, LPL, P4HB, APOE, APOA4

Link: http://www.hmdb.ca/metabolites/HMDB53797
